# AIRE (autoimmune regulator)

Organism: Homo sapiens
Source: ChEA3, ARCHS4 co-expression library
Content: the 300 genes whose expression follows the factor's most closely across public RNA-seq samples

Co-expressed genes (300):
PTBP1P HPRT1 IL23A GUSB RUNX3 PTBP1 ASCL1 IFIT1B ADCY10 TLR10 RUNX1 IFIT1 PTBP2 PIWIL3 RXFP2 NOX4 GUSBP8 LRGUK PPID CFTRP3 GUSBP6 TGIF2LY CATSPER4 TEX11 MYC
HPRT1P2 KLF15 KLHL10 AKAP3 CCDC39 FHL5 IL36R YWHAZ DAZ4 RBMXP2 RHOXF1 CATSPER1 CT55 AAAS SLC26A5 TACR3 RPS4Y2 CDY1 PRYP4 XKRY CDY2A H2BW1 TBL1YP1 HMGB1P10 XKRYP7
IL36B BPY2 BPY2B BPY2C IFNG RTL4 PRYP3 CYP4F11 SHBG HMGB3P11 AIM2 IL37 HSPE1P27 AURKC SCN1A CSMD1 CATSPER2P1 MBOAT1 IL1RAPL1 SCN8A MAGEA9B TAF7L PIWIL1 ATG16L1 TPM3P1
SCN3A COBL RD3 DNAH7 IL1R2 ARGFX IL9RP3 CCDC40 OTOG SPTBN4 TECTA SIRT4 IL1RAP CATSPER3 DMRT1 ZPBP RAD51D PIWIL2 DNAI1 EN1 IL1RAPL2 DRC7 TBL1Y SLC26A8 DMBT1L1
NMTRS-TGA3-1 IGHD1-1 IGHD1-14 IGHD1-20 IGHD1-26 IGHD1-7 IGHD1OR15-1A IGHD1OR15-1B IGHD2-21 IGHD4-11 IGHD4-17 IGHD4-23 IGHD4-4 IGHD4OR15-4A IGHD4OR15-4B IGHD5-12 IGHD5-18 IGHD5-24 IGHD5-5 IGHD5OR15-5A IGHD5OR15-5B IGHD6-13 IGHD6-19 IGHD6-25 IGHD6-6
IGHD7-27 IGHVIII-22-2 TRBD1 TRDD1 TRDD2 TRDD3 TRIM60P10Y ELOCP4 IGHD3OR15-3A IGHD3OR15-3B KRTAP5-14P ELOCP13 TSPY21P YWHAEP2 LHCGR TSPY16P MTND3P3 IGHD2OR15-2A IGHD2OR15-2B TIMD4 ELOCP9 KRT222 CDY8P SLC52A3 DNAH5
MTND3P20 CATSPER2 USH2A LRTM1 PTPRQ IGKV2D-36 SOHLH1 UBTFL9 ELOCP10 ELOCP34 CLRN1 GALNT5 CRIPTOP1 DNAH11 SYT5 CD38 TMPRSS3 PLSCR2 ZNF148 USP9YP24 BRK1P2 IGFL2 SCN2B STRC MEI1
IGHVII-67-1 PIK3C3 UBE2V1P7 IL18RAP PKD1L1 OAZ3 IL33 ELOCP17 TAS1R1 ACSF3 RBMY2UP SYT6 ANK3 MTHFD2P1 SPATA16 KCNC1 GRM3 UBE2O HSFY1 ATG5 SLC52A1 PDGFA ABHD17AP7 DPY19L2P1 FAM110C
PIK3R1 ZNF556 ART3 IL18R1 ELOCP11 ELOCP16 KCNQ3 PDE6C DDX25 LRRC32 SCN2A IRAK4 CFTR ATG7 HENMT1 PAK1 RP1L1 HSFY2 IGHV1OR16-2 NLRP3 IL33R DNAH1 SLC24A4 RPS21P8 IGHVII-49-1
HEMK1 IGLV3-31 BTG4P1 NR5A1 SFI1 OLA1 ZNF555 SERF1A TUBD1 GFOD2 USP46 CEP104 SRY FMR1 TEKT2 TSSK4 SLC25A29 SMAP1 RUBCN FHIT CYP21A1P MYO3A IGKV2D-38 CSF2RA ALG11
APOL6 MAP3K6 IL36A SCN4B TTC22 DYDC1 IGHVIII-5-1 CEACAM22P IGSF1 CTSO CASP1 CPEB1 KANSL2 XIRP2 MRPS17 TOMM22P4 DNAI7 LPO CICP10 USP9YP29 ESR2 SKA1 ELFN1 GPR85 NLGN4Y
IGLV3-2 ARHGAP15 HLX TAC3 HMGN1P34 ABCA4 RPGR ASZ1 HSPA2 LRRIQ1 UTY CNR2 GPM6BP1 GPM6BP2 ACTL6B RP9P RERE EXOSC2 LANCL3 EMX2 UBE2V1P10 IFNAR2 IGHVII-62-1 SNRPB2 TRAJ59
